Organism: Bos taurus
Source: Gene Ontology annotations
Aspect: biological process
Evidence codes: IEA electronic annotation; ISS sequence or structural similarity

Genes annotated directly (4):
- NOTCH1 (notch receptor 1): involved in, IEA
- TUBA1A (tubulin, alpha 1a): involved in, IEA
- NFKBIZ (NFKB inhibitor zeta): involved in, IEA
- F2R (coagulation factor II thrombin receptor): involved in, ISS

GO term: homeostasis of number of cells within a tissue
Any biological process involved in the maintenance of the steady-state number of cells within a population of cells in a tissue.
Identifier: GO:0048873
Parent terms: is a tissue homeostasis; is a homeostasis of number of cells
